Organism: Homo sapiens
Source: Gene Ontology annotations
Aspect: molecular function
Evidence codes: IEA electronic annotation

Genes annotated directly (1):
- SIAE (sialic acid acetylesterase): enables, IEA

GO term: sialate 9-O-acetylesterase activity
Catalysis of the reaction: H2O + N-acetyl-9-O-acetylneuraminate = acetate + H+ + N-acetylneuraminate.
Identifier: GO:0106330
Parent terms: is a sialate O-acetylesterase activity
